Organism: Candida tropicalis MYA-3404
Source: Gene Ontology annotations
Aspect: biological process
Evidence codes: IEA electronic annotation

Genes annotated directly (2):
- CTRG_05298 (polynucleotide adenylyltransferase): acts upstream of or within, IEA
- CTRG_06236 (polynucleotide adenylyltransferase): acts upstream of or within, IEA

Further genes annotated to more specific terms (1):
- CTRG_00060 (tRNA adenylyltransferase)

GO term: RNA 3'-end processing
Any process involved in forming the mature 3' end of an RNA molecule.
Identifier: GO:0031123
Synonyms: RNA 3' end processing
Parent terms: is a RNA processing
Child terms with annotated genes: tRNA 3'-end processing (1)
